Gene list: WP_ANDROGEN_RECEPTOR_SIGNALING_PATHWAY
Species: Mus musculus
Database: MSigDB 2026.2.Mm, WikiPathways
Description: Androgen receptor signaling pathway
Exact source: WP252

Members (109):
Esr2, Flna, Crebbp, Cdc25b, Ncoa2, Akt1, Calr, Stat3, Nrip1, Ywhah, Rb1, Smad4, Spdef, Kat7, Atf2, Appl1, Ube3a, Sp1, Ran, Nr0b2, Rac3, Runx2, Nsd1, Prmt1, Nr2c2,
Mdm2, Cdk7, Casp3, Nr5a1, Il6, Brca1, Etv5, Bag1, Ncoa4, Tle5, Gtf2f2, Ccnd1, Tmf1, Senp1, Runx1, Ghr, Kat5, Ep300, Pten, Pias1, Hdac1, Cdk9, Smad3, Rad54l2, Psmc3ip,
Ctdp1, Rnf4, Src, Trp53, Hspa1a, Ccne1, Cav1, Mmp1a, Hipk3, Casp7, Ncor2, Gtf2h1, Rnf14, Cdc37, Stub1, Fhl2, Cox5b, Pak6, Pxn, Sry, Pias4, Jun, Rela, Pou2f1, Egfr,
Plagl1, Hmgb2, Esr1, Pias3, Ranbp9, Tgif1, Ncoa1, Tgfb1i1, Gtf2f1, Ctnnb1, Il6st, Patz1, Pa2g4, Ccnh, Ar, Ncoa3, Nr0b1, Sin3a, Rchy1, Uxt, Casp8, Pias2, Pou2f2, Slc25a4, Nr3c1,
Svil, Igf1, Cdk1, Map2k1, Raf1, Ube2i, Casp1, Mapk1, Pnrc1
